Disease: hypertensive heart disease
Species: Danio rerio
Database: Alliance of Genome Resources disease annotations
Description: A heart disease that is caused by high blood pressure.
Identifier: DOID:11516
Parent terms: is a heart disease
Evidence codes: IEA electronic annotation

Associated genes (2):
- dre-mir-21-1 (microRNA 21-1): marker via orthology, IEA based on MIR21 (Hsa)
- dre-mir-21-2 (microRNA 21-2): marker via orthology, IEA based on MIR21 (Hsa)
